Bardet-Biedl syndrome 16
Mus musculus, Rat Genome Database disease ontology annotations

A Bardet-Biedl syndrome that has material basis in homozygous or compound heterozygous mutations in the SDCCAG8 gene on chromosome 1q43.

Identifier: DOID:0110138
Synonyms: BBS16
Parent terms: is a Bardet-Biedl syndrome
Evidence codes: IAGP association of genotype and phenotype; ISO sequence orthology

Genes annotated directly (1):
- Sdccag8 (serologically defined colon cancer antigen 8): IAGP from MouseDO; ISO from OMIM; ISO from ClinVar PMID:16199547
